photoreceptor ribbon synapse
Sus scrofa, Gene Ontology annotations

A ribbon synapse between a retinal photoreceptor cell (rod or cone) and a retinal bipolar cell. These contain a plate-like synaptic ribbon.

Identifier: GO:0098684
Parent terms: is a ribbon synapse
Aspect: cellular component
Evidence codes: IEA electronic annotation

Genes annotated directly: is active in, IEA (5):
EGFLAM, HSPA8, CPLX3, ATP2B2, PACSIN1
